Organism: Homo sapiens
Source: Enrichr library CellMarker 2024
Set type: marker genes of a cell type
Resource: http://bio-bigdata.hrbmu.edu.cn/CellMarker/

Genes (10):
ATP1B1, DCT, MITF, MLANA, MMP12, PHLDA1, PMEL, SOX10, TYR, TYRP1

Gene set: Melanocyte Skin Human
